Organism: Homo sapiens
Source: DSigDB
Evidence: text mining of abstracts

Genes named with it (1):
- ENO1 (enolase 1): PMID 22700350, 23226699, 22544391, 23417100, 23073523

Compound: Lopac-H-0131
